RPR131247
Homo sapiens, Probes & Drugs

Targets (7):
- F10 (coagulation factor X): biochemical pActivity 9.15
- F2 (coagulation factor II, thrombin): biochemical pActivity 5.4
- PLAT (plasminogen activator, tissue type): biochemical pActivity 6.44
- PLG (plasminogen): biochemical pActivity 5.64
- PROC (protein C, inactivator of coagulation factors Va and VIIIa): biochemical pActivity 5.28
- PRSS1 (serine protease 1): biochemical pActivity 6.0
- PRSS2 (serine protease 2): biochemical pActivity 6.0
